Organism: Homo sapiens
Source: GenCC gene-disease validity submissions

Genes (1):
- LNPK (lunapark, ER junction formation factor): strong (autosomal recessive, Ambry Genetics); strong (autosomal recessive, Labcorp Genetics (formerly Invitae)) PMID:30032983; moderate (autosomal recessive, G2P) PMID:30032983 PMID:35599435; strong (autosomal recessive, PanelApp Australia) PMID:30032983

Disease: neurodevelopmental disorder with epilepsy and hypoplasia of the corpus callosum
Identifier: MONDO:0060761
